Organism: Mus musculus
Source: UniBind robust binding sites (part 1 of 4)
Method: ChIP-seq peaks with a well-placed motif match, within 1000 bases of a transcription start site; from most of the collection's experiments

Genes with a site, most supported first (12025):
Per1, Pip4p1, Tef, Nup50, Hapstr1, Pdcd4, Slc20a1, Gm56350, Ciart, Gm45218, Tspan4, Eps15l1, Gm45779, Dusp7, Slc41a1, Rab3gap2, Mthfd1l, Fbxo30, ENSMUSG00000097007, Xpot, Cdk4, Snora9, Snhg15, ENSMUSG00000085772, Mat2b,
Vdac1, Shmt1, Rsad1, Hif1a, ENSMUSG00000097375, Nr1d2, Tns2, Taf8, Ankrd12, 2410080I02Rik, Rpp38, Wdr38, ENSMUSG00000085755, Ino80, Serf2, Jade1, Hdgf, Ube2q1, 4632404H12Rik, Ppat, Paics, Dgat2, Junb, Tbcel, Nucleolin,
ENSMUSG00000073627, Per2, Tor1aip2, Dazap1, Klf16, Mknk2, Cry1, Myo19, Pigw, Usp36, Nampt, Ppm1a, Atxn3, Mapk8, Gmfb, Rimoc1, Gm2093, Ndufa6, Crebrf, Pcx, Klf9, Gm37975, Cry2, 1700113A16Rik, Adh5,
Ndufaf4, Zfp292, Fam76a, Spring1, Rnft2, Mepce, Gm42791, 5930430L01Rik, Cops7a, ENSMUSG00000065765, Gm20715, Zfp526, Dedd2, Eef2k, Ddx39a, Ilf3, Cdv3, Ifrd2, Gm16343, Ralb, Prdx6, Coq8a, Sde2, Supv3l1, 4930507D05Rik,
Gstt2, Lss, Trappc10, Pdxk, Mex3d, Rnf145, Ndel1, Eif4a1, ENSMUSG00000085578, 4833417C18Rik, Tanc2, Odc1, Gm22748, Klf11, Ankrd28, ENSMUSG00000093387, Gpt, Xpnpep3, St13, Cbx5, Hnrnpa1, Eif4g1, Cuta, Ypel5, Slc26a2,
Esrra, Avpi1, Meig1, Trpm7, Eif5a2, 1700112D23Rik, ENSMUSG00000103843, Mbnl1, Mfsd1, Pus7, Aimp2, ENSMUSG00000079109, 1600020E01Rik, Hdac11, Marchf8, Gm44957, Rps11, Bax, Ldha, Pgm2l1, Gm34821, Bnip3, Slc25a22, Lamp1, Gm37352,
Gm15890, Ntpcr, Usp28, Mapk6, U2surp, Gm28424, Fam50a, Hspd1, Hspe1, Atic, Ppp1r15b, Gm26616, Rmnd1, Dcph1, Hacl2, Bsg, Gm25794, Nopchap1, Tbc1d15, Nab2, ENSMUSG00000040195, Npm1, Gid4, Atpaf2, Cluh,
G6pc3, Wbp2, Ifrd1, Gm7008, Mir1938, Cdyl, Gfod1, ENSMUSG00000097793, Anxa7, Fdft1, Adck5, Pla2g6, Gm17597, ENSMUSG00000052414, Atf7, Rrn3, Hes1, Hspbap1, Qki, Amdhd2, Gm17382, Zfp36l2, Rbm4b, Rps6ka4, Atl3,
Fhip2a, B230217O12Rik, Spout1, Nat10, Sox12, Rbm38, Osbpl2, Slc25a44, Cnn3, Alpk1, Zzz3, Ccne2, Trmo, Mknk1, Utp11, Zmym6, Khdrbs1, Dnajc16, Lcorl, ENSMUSG00000105459, Gtf2ird2, Snx8, Znrf2, Pcbp1, Hnrnpf,
Rps9, Napa, Arhgap35, Gm44589, Dmac2, Gm12758, ENSMUSG00000086526, Dbp, Wee1, Gga2, Mcoln1, Hook2, Taf1c, Slc7a5, ENSMUSG00000074052, Tomm20, Hexa, 4933433G15Rik, Ip6k1, 4930535L15Rik, Atp6v1h, Ptp4a1, Mettl13, D730003I15Rik, Ptbp1,
E130317F20Rik, Ppia, Tmem11, C1qbp, Nme2, Pnpo, Bahcc1, Laptm4a, Hbp1, L3hypdh, Cetn3, Ccno, Pbrm1, Gnl3, Ercc6, Rnaseh2b, ENSMUSG00000075511, Pim3, Rhebl1, Atg3, Slc35a5, Mpc1, Clcn7, Phf1, ENSMUSG00000097305,
Ptprs, Arhgap12, Cndp2, Tesmin, Macrod1, Ddb1, Tkfc, Ppp1r3c, Frat2, Erlin1, Slf2, Cnnm2, Pdcd11, Atp5mk, Upp2, Mtch2, Sord, Phf20, Siah2, 4930593A02Rik, Zbtb7b, Gstm1, Pnrc1, Cc2d1b, Gm12743,
Atp6v0b, Elovl1, Insig1, Qdpr, Bmp2k, Gm9484, Idua, Gm38102, Mphosph9, Mtrfr, Gpr146, Mafk, Slc25a13, Tpra1, Tatdn2, ENSMUSG00000042087, Nop2, ENSMUSG00000056771, Bhlhe41, Sertad1, Selenos, Gm45081, Nr2f2, Ubfd1, Ears2,
Mrpl23, Tfdp1, Nsd3, Slc7a2, Acsl1, Crtc1, Nfix, Cfap20, Nutf2, ENSMUSG00000110586, Bcl9l, Ube2q2, Nptn, Parp3, Rrp9, Rassf1, Dbi, 3110009E18Rik, Dusp12, Gm26620, Hnrnph3, Pbld2, Reep3, Rhobtb1, A930033H14Rik,
Atp2b1, Sec24a, Iba57, Senp3, Tnfsf13os, Dvl2, Myo18a, Tlcd1, Mir7653, Tmem97, Hlf, Utp18, Mbtd1, Acsf2, Phospho1, Gprc5c, Cyth1, P4hb, Narf, Ntsr2, Adi1, Arl4a, Arl4aos, Golga5, Gadd45g,
Hnrnpk, Rmi1, Fastkd3, Mtrr, Polr3g, Mblac2, Ppp1r3e, Rcbtb1, Rhobtb2, Klf10, Mal2, Gcat, Lmbr1l, Clcn2, Vps8, Riox2, Wdr4, Gm50103, Ehmt2, Abcf1, Gnl1, Prr3, Gtpbp2, Rab5a, Mllt1,
Tgif1, Mcfd2, Sil1, Gm50149, Snhg4, Smad2, 1810055G02Rik, Eif1ad, Banf1, Ccdc85b, Ppp1r14b, Vps13a, ENSMUSG00000046388, Hps1, Gm16244, Nanos1, Pfkfb3, Pnpla7, Mrpl41, Crat, Ptpa, Pdia3, Catsper2, Xrn2, Gm14321,
Zbtb10, Mir8120, Txnip, Wars2, Gar1, Nfx1, Atosb, ENSMUSG00000096974, Susd1, Ttc39b, Plin2, Coa7, Pabpc4, Maco1, Mthfr, Clcn6, Srm, Abcf2, Slc5a6, Atraid, Smim14, Gm43552, ENSMUSG00000107195, Ran, Lamtor4,
Chlsn, Met, Repin1, Gm44965, Tet3, Mgll, ENSMUSG00000097730, Egln2, Dyrk1b, 1700028J19Rik, 2410002F23Rik, Gm28496, Chsy1, Gm44946, Uvrag, Gm45185, Rbbp6, ENSMUSG00000108452, Gm45044, Irs2, Trmt9b, Ces1e, Myo9a, Senp8, Aph1c,
Gm17098, Irak1bp1, Nmnat3, Abhd14b, Abhd14a, Stt3b, ENSMUSG00000015290, Slc10a3, Lactb2, Rev1, Insig2, Gm37174, Slc35f5, Lamc1, Pou2f1, Gm26665, Pfdn2, Nit1, Parp1, Ephx1, Cited2, Cep57l1, Sesn1, Vps26a, Ddx50,
Ado, Ccdc6, Ddt, Nfic, Tle6, Hcfc2, Krr1, Znrf3, Ogdh, Jade2, Fnip1, Larp1, Flcn, ENSMUSG00000087249, Alkbh5, Natd1, Wdr81, Cdk5r1, Tada2a, Trim37, Gm11491, Epop, Psme3, Abca8b, Trim65,
Tnrc6c, Dnajb9, Mir5627, Zbtb1, Zbtb25, Max, Susd6, Gm47941, Lyset, Moap1, Syne3, Inf2, Ssr1, Mrpl36, Rhobtb3, Cdk7, Adamts6, Mtrex, Dhx29, Bap1, Phf7, Gnpnat1, Naa30, Parp2, Rpph1,
Sorbs3, Lrrc63, Lcp1, Tdrd3, Ipo5, Retreg1, Mtdh, Atp6v1c1, Slc25a32, Dcaf13, Ndrg1, ENSMUSG00000091412, Maff, Ccdc134, Gramd4, Yaf2, Scaf11, Ubald1, Dnajb11, Tbccd1, Plcxd2, D16Ertd472e, Cryzl1, Vps26c, Tulp4,
Kifc5b, Brd2, H2-DMa, Pex39, Tbc1d5, Plin5, Mydgf, Lonp1, Osbpl1a, Hspa9, Slc35a4, Apbb3, Gnpda1, Acaa2, ENSMUSG00000088689, Gm23119, Rab3il1, Slc35g1, Hoga1, ENSMUSG00000025194, Wdr5, Odf2, Nup188, Dolk, Wdsub1,
Pdk1, Prrg4, Chac1, Zc3h8, Zc3h6, Gm10762, Dlgap4, 4930405A21Rik, Slc17a9, Sec62, ENSMUSG00000097786, Pgrmc2, Elf2, Ppm1l, Nmd3, Lrba, Ltap1, Ubap2l, Gm53012, Snapin, Slc16a1, F3, Gm43823, Usp53, Plag1,
Chchd7, Galt, Dnajb5, Slc25a51, Tle1, C630043F03Rik, Kdm4c, ENSMUSG00000085482, Nfib, ENSMUSG00000085710, Faf1, Rragc, Gm12905, Stk40, Ptp4a2, Tmem222, Mrto4, Emc1, Rcc2, Camta1, A430005L14Rik, Slc4a2, Paxip1, Gm26608, Mxd4,
Rasl11b, Mob1b, Rassf6, Srrm4, Fam216a, Gpn3, Tmed2, Gm43372, Ywhag, Gtf3a, Hilpda, Luc7l2, 2010310C07Rik, Rpia, Tmem43, Chchd4, Slc6a6, C1rl, Hebp1, Slco1a7, Pyroxd1, Ccdc9, Bbc3, Lipe, 4732471J01Rik,
Gm26920, Zfp566, Gtf2h1, Hps5, Fancf, Mrpl48, Lamtor1, Tomt, Xntrpc, Rnf121, Xndc1, Gm21974, Vkorc1, Echs1, Map2k7, Gm49320, Ddhd2, Gm17484, Dctd, Slc35e1, ENSMUSG00000097000, Matcap1, ENSMUSG00000110611, Esrp2, 1810019D21Rik,
Dnaaf1, Hsdl1, Taf5l, Ecsit, Hspa8, ENSMUSG00000094201, Atosa, Stag1, Usp4, Scap, Rpl14, ENSMUSG00000097797, Hs6st1, Coq10b, ENSMUSG00000103030, Cyp20a1, Idh1, Pikfyve, Dnpep, Irs1, Dis3l2, Ngef, Neu2, Gm27184, Tmem185b,
Dars1, Cdk18, Gm29629, Creg1, Ahctf1, ENSMUSG00000073486, Gm37650, Hint3, Sirt1, Derl3, Sumo3, Gm49325, Gatd3a, Mbd3, Ap3d1, Pip5k1c, ENSMUSG00000112110, Uqcc6, Tcp11l2, Amdhd1, Ccdc38, Gm48867, Rnf130, Aff4, Mir7671,
Slc36a1, Pld6, Usp22, Akap10, Zkscan6, Spns2, Pex12, Aatf, Gm12359, Casc3, Rara, Odad4, Dusp3, Cfap97d1, Sumo2, Cbx8, Gaa, Frmd6, ENSMUSG00000113900, Plekhg3, Mir5135, ENSMUSG00000097729, Acyp1, Ttc7b, Ccdc88c,
Papola, Gm15996, Mir203, Rreb1, Mxd3, Cdk20, ENSMUSG00000113696, Zfp457, Tent4a, 9330111N05Rik, Gm4211, Ankra2, Utp15, Mccc2, Nln, Sgtb, Nim1k, ENSMUSG00000114369, Zbtb35, Pdhb, Vdac2, Comtd1, A430057M04Rik, Glud1, Shld2,
Styx, Dleu2, Gm37820, Xpo7, Dock9, Otulin, Ubr5, Gm49312, Pvt1, ENSMUSG00000098998, Rbfox2, Triobp, Atf4, Polr3h, Pmm1, Arsa, Prickle1, Pus7l, Irak4, Acvr1b, Glyr1, Ubn1, Alg3, Eef1akmt4, Eef1ece2,
4632428C04Rik, Lrrc58, Ripk4, Igf2r, ENSMUSG00000089525, Tcte2, Afdn, Gm49936, Itpr3, Btbd9, Gm50240, Vars1, Slc29a1, Vegfa, Socs5, Cables1, Mir1901, ENSMUSG00000097440, Matr3, Nr3c1, Afg3l2, Slc66a2, Ctdp1, 4930592I03Rik, Gm36608,
Pola2, Ccdc86, Smarca2, Pank1, Pcgf5, Mms19, Ubtd1, Cpn1, Mxi1, Mir6715, Ddx31, Gtf3c4, Lrrc8a, ENSMUSG00000100747, Adissp, ENSMUSG00000087405, E2f1, Spag4, Hnf4aos, Slc35h1, Gyg1, Slc33a1, Rprd2, Ampd2, Metap1,
Syde2, Fubp1, Dnajb4, Ctps1, Rbbp4, Zbtb8os, Gm13074, Per3, Gm9768, Gnb1, Nadk, Rheb, Zbtb49, Lyar, Sdad1, Lrrc8d, ENSMUSG00000094377, ENSMUSG00000096243, Atxn2, Sh2b3, Vkorc1l1, Wbscr25, Abhd11, Slc12a9, ENSMUSG00000106237,
Bri3, Urad, Hmgb1, Zyx, Pals2, Rmnd5a, Immt, Gm44771, Suclg2, Gm43863, Sinhcaf, ENSMUSG00000085355, Meiosin, Opa3, Erf, Cic, Bckdha, Exosc5, Snrpa, Actmap, Coq8b, Lrp3, 2610021A01Rik, Tmem86a, Gm45474,
Prmt3, Pcsk6, Gm20684, Polg, ENSMUSG00000108599, Cpeb1, ENSMUSG00000110195, Mical2, Kctd13, Dctpp1, Glrx3, Or13s1-ps1, Ctsd, Fadd, Ppp1r3b, Gm45469, Sorbs2, Tmem192, Gm45242, Lsm4, Tom1, Gm45822, Tent4b, Nlrc5, Pdp2,
Arhgap42, Bkgd, Cep295, Hacd3, Trip4, Rora, Ube3d, Syncrip, Nme6, ENSMUSG00000070282, Gpd1l, Csrnp1, ENSMUSG00000111639, Nktr, Cul4b, Jph1, Uggt1, Rnf149, Il1r1, Mars2, Cnppd1, Retreg2, Hes6, Thap4, Atg4b,
Steap3, Pfkfb2, Gm29427, Gpr25, Zfp281, Platr23, Cdc73, Glul, Teddm2, Mir8114, Adcy10, Tfb2m, Cnst, Degs1, Eprs1, ENSMUSG00000097261, ENSMUSG00000090708, Prep, Ccar1, Mif, Gamt, Pias4, Tjp3, Polr3b, ENSMUSG00000097309,
Hsp90b1, ENSMUSG00000092686, Gns, Ddit3, ENSMUSG00000092384, LOC139637967, Lrp1, Pa2g4, Urgcp, Ube2d-ps, Nudcd2, Hmmr, Trim17, H2ac25, H2bc26, ENSMUSG00000106175, Rai1, Tom1l2, Drc3, Top3a, Smcr8, Nlgn2, Tmem256, Arrb2, Rabep1,
Myo1c, Dhrs13, Dhrs13os, Msi2, C030037D09Rik, Nme1, Nme1-nme2, Luc7l3, Rnd2, Gna13, Gm11696, Map2k6, Acox1, Ten1, Mir1932, Qtgal, Dnmt3a, Atxn7l1, Mia2, Wdr89, Fntb, Entpd5, Cipc, Gtf2a1, Rps6ka5,
Ppp4r4, Yy1, Gm34220, Ankrd9, Cdc42bpb, E2f3, Eci2, Txndc5, Srd5a1, Nsun2, Ccnh, Jmy, Gm54655, Il3ra, Ap3m1, Adk, Uqcc5, Arhgap22, Samd4, ENSMUSG00000115100, Ipo4, Sap18, Mir3077, ENSMUSG00000114446, Polr3d,
Mir320, Akap11, Dgkh, Cln5, Mir17hg, Nup155, Tars1, Sybu, Fam91a1, Hsf1, Bop1, Foxred2, Rangap1, Ppara, Zbed4, Sco2, Kansl2, Fkbp11, Smagp, Csad, Slc61a1, Anks3, Dnaaf8, Nagpa, Alg1,
Comt, Txnrd2, Klhl24, Fetub, Acap2, Dlg1, Rubcn, Ccdc191, Qtrt2, Naa50, Setd4, Dyrk1a, Synj2, Pdcd2, Meiob, Telo2, Dusp1, Nudt3, Gm49741, Fkbp5, Slc37a1, Cbs, Akap8, Angptl4, Gnmt,
Cnpy3, Clpp, Zbtb14, Wdr43, ENSMUSG00000117637, Gm30117, Taf4b, Tcerg1, Snx2, Lmnb1, Poli, Gm37216, Kdm2a, Ehd1, Gm14963, Sf1, ENSMUSG00000079467, Rcl1, Gm47735, Rbp4, Pik3ap1, Nolc1, Pdss1, ENSMUSG00000069136, Arrdc1,
Tbc1d13, Nek6, Nr6a1, Qtman, Tanc1, Cobll1, ENSMUSG00000086881, Cers6, Plekha3, Hipk3, Knstrn, Shc4, Eid1, Snx5, Mgme1, Pard6b, Aurka, Cstf1, Rae1, Hrh3, Bbs7, Afg2a, Nudt6, Spry1, Gm42922,
Noct, Rnf13, Fnip2, 4930589L23Rik, Mef2d, Scamp3, Pogz, Bola1, Rnf115, Polr3c, Tlcd4, Elovl6, Gm35986, Zranb2, ENSMUSG00000105834, Gne, Pcsk9, Zfyve9, Ppcs, Zmynd12, Map3k6, Hmgn2, Zbtb40, Slc25a33, Srpk2,
Ctbp1, Msx1, Cpeb2, Lap3, Srp72, Grsf1, Cxcl1, Gm19619, Hnrnpd, Sec31a, Nudt9, Gm43545, Tmem175, Gak, Rbm19, Plbd2, Sbno1, ENSMUSG00000099144, Trip6, Ap5z1, Usp42, Pan3, ENSMUSG00000097321, Akr1b1, Cnot4,
Pdia4, Hnrnpa2b1, Cbx3, Kdm3a, Rybp, Gt(ROSA)26Sor, C1ra, Leng8, D030047H15Rik, Dact3, 9330104G04Rik, Calm3, Smg9, Yif1b, Gm35611, Dpy19l3, Trpm1, Tars3, 1810008I18Rik, Mef2a, Arrdc4, Zfp710, Nars2, C230038L03Rik, P2ry2,
Ppfibp2, Acsm5, Rplp2, Gm15348, Agpat5, Dlc1, Lrp2bp, Ankrd37, Gm45253, Kxd1, Hmox1, Rasd2, Dhps, Gm45427, Mt1, ENSMUSG00000097194, Got2, Hsf4, Chtf8, Utp4, Derpc, Fbxo31, Klhdc4, ENSMUSG00000077421, Snai3,
Piezo1, Yap1, Fdx2, Gm49373, Pde4a, Smarca4, Usp2, Tmem25, Gm48702, Cul5, Gm16124, Dmxl2, Rbpms2, Mindy2, Gm10642, Onecut1, Nck1, Rbm15b, Gm26797, Lypla1, Gm37988, Adhfe1, Prex2, Ogfrl1, Gm42417,
Mrps9, Nabp1, Nab1, Stk17b, Sf3b1, Cul3, Hdlbp, Septin2, Sept2, Dtymk, Pam, Actr3, Zbed6, Zc3h11a, Gm26781, Ddx59, 9230116N13Rik, Psen2, Tmem63a, Tgfb2, Gm29491, Slc30a1, 1700034H15Rik, Enpp1, Slc60a2b,
ENSMUSG00000097890, Mfsd4b3-ps, Cd164, Gopc, Hsf2, 4930467K11Rik, Sgpl1, Sf3a2, Plekhj1, Mir1191b, Hal, Socs2, Csrp2, Rdh9, Gm11963, Sertad2, Lgalsl, Nprl3, Ube2b, Gm12204, Pemt, Zswim7, Ttc19, Med31, 4930563E22Rik,
Smtnl2, Pipox, Wsb1, Suz12, Usp32, Cltc, Rad51c, Tex14, Akap1, Psmb3, Thra, Atxn7l3, Dcakd, Gm11752, Sgsh, Slc26a11, Rab10os, Cys1, Dhrs7, Bbof1, Serpina1c, Gm34667, Pacs2, Lgals8, ENSMUSG00000114525,
Jarid2, Sfxn1, Slc25a48, ENSMUSG00000021557, ENSMUSG00000114526, ENSMUSG00000102282, Slc12a7, Pelo, Saysd1, Kat6b, Tasor, Osgep, Apex1, Sacs, Ints6, Gpr180, Ggact, 4930594M22Rik, Laptm4b, Gm34529, Tst, Arfgap3, ENSMUSG00000116223, Tuba1b, Lima1,
Gm49494, Fignl2, Eif4b, Snn, Slc25a1, Il1rap, Gm46560, Slc49a4, Fam162a, Mix23, Zdhhc23, Rmp64, Cd47, Cmss1, Sod2, Riok2, Gm53028, Tedc2, Nme4, Brpf3, Mtch1, Hnrnpm, Atf6b, Slc35b2, Ubxn6,
Plin4, Kdm4b, Memo1, Spast, Birc6, ENSMUSG00000117361, Foxn2, Rmc1, Aqp4, Rnf138, Mapre2, Map3k2, Seh1l, Gm26910, Smad7, Gm20544, Naa12, Txnl4a, Slc29a2, Snx32, Rela, Prdx5, Trmt112, Vwce, Carnmt1,
Tmc1, Hhex, Gm38345, Pprc1, As3mt, Gsto1, Dclre1c, Usp6nl, ENSMUSG00000118578, Mir297a-3, Mir297a-4, Mir466l, Mir669i, ENSMUSG00000080686, Il15ra, Ehmt1, Camsap1, Tmem250, Sardh, Vav2, Tsc1, Ass1, Fpgs, Zbtb43, Cdca7,
Nfe2l2, Fnbp4, Them7, ENSMUSG00000065083, Macrod2, Mmp24os1, Eif6, Gm16098, Sdc4, Adnp, Bmp7, Lsm14b, Hey1, Tbl1xr1, Zfp639, 4931440P22Rik, Dennd4b, Selenbp1, Ca14, Atp1a1, Gclm, Bcar3, Cisd2, Rap1gds1, Pkn2,
9530052C20Rik, Gm43646, Gm43573, 1810013D15Rik, Cth, Sigmar1, Shb, E130102H24Rik, Btf3l4, Mycbp, Smpdl3b, Acot7, Pex10, Faap20, Atad3a, Atad3aos, Gnai1, Reln, 5031425E22Rik, Galnt11, ENSMUSG00000054116, Ube3c, Agbl5, Gm43852, Pgcka1,
Tbc1d1, Hopx, ENSMUSG00000087541, Albfm1, Naaa, Hnrnpdl, Gm26692, ENSMUSG00000105421, Slc26a1, Kdm2b, Vps33a, Gm37939, ENSMUSG00000104932, Gtf2i, Tbl2, Bcl7b, Get4, Gm15408, Hsph1, Gm4876, ENSMUSG00000043340, Gm42547, Snd1, ENSMUSG00000060411, Mthfd2,
Gm43890, Nat8f2, Cnbp, ENSMUSG00000107798, Nup210, ENSMUSG00000055818, Fkbp4, Gm10069, Ybx3, Cdkn1b, H2aj, ENSMUSG00000105415, Aebp2, Gm44086, Leng9, Zfp524, Gm44973, U2af2, Gm45133, Zfp28, Clcn4, Mir5620, Selenow, Zfp296, Apoc2,
Fbxo17, Dpf1, Syne4, Emc10, Garin5a, Rras, 0610005C13Rik, Nomo1, Asb7, Lins1, Gm44751, Fzd4, Picalm, 2310010J17Rik, Ddias, Prcp, Aqp11, Gm17136, Sephs2, Srcap, Mgmt, F10, Lsm1, Bag4, Unc5d,
Gsr, Armc6, Sugp2, Colgalt1, Calr3, 1700030K09Rik, Mt2, Gm45774, Atmin, Irf8, Tsnax, Smco4, Icam5, Mir1900, Gm47079, Ldlr, ENSMUSG00000097155, Zfp653, Gm16845, Gm49318, Oaf, C2cd2l, Slc37a4, Poglut3, Psma4,
AY074887, Adpgk, Cln6, Smad3, Dapk2, Gm47233, 9330159M07Rik, Gm26611, Paqr9, Atr, 1700065D16Rik, Map4, Nradd, Glb1, Tmppe, Gorasp1, Ttc21a, Eif1b, D830035M03Rik, Pim2, Mid1ip1, Lonrf3, Zdhhc9, Amer1, Morf4l2,
Lipt1, Tmem169, Pecr, Pnkd, Rab17, Hdac4, Gm29454, Rassf5, Optc, Ube2t, Ivns1abp, ENSMUSG00000100954, Rabgap1l, Cox20, ENSMUSG00000086350, Lyplal1, Heca, Slc60a2a, Armc2, 1700016J18Rik, Ascc3, Nus1, Aifm2, Pfkl, Dot1l,
ENSMUSG00000089451, Prdm4, 5730420D15Rik, Tbk1, D930020B18Rik, Pip4k2c, Mars1, Morc2a, Tug1, Pes1, Castor1, Sanbr, Ppp4r3b, Snrnp25, Canx, Zfp354b, Phykpl, Gm12265, Slc47a1, Mapk7, Eif5a, Med11, Gm12319, Dhx33, Aldoc,
Vtn, Mir193a, Mrm1, Dhrs11, 4930502E09Rik, Ggnbp2, Dhx40, ENSMUSG00000085972, Tom1l1, Zfp652, Zfp652os, Cdk5rap3, D030028A08Rik, Eif1, Kpna2, Arsg, Wipi1, Srsf2, ENSMUSG00000085548, Faap100, Slc25a10, Pcyt2, Aspscr1, Rab10, Gm48076,
Lpin1, Ywhaq, Gm4419, Id2, Snx13, Fbxo33, Dhrs7l, Sgpp1, Map3k9, ENSMUSG00000113303, ENSMUSG00000113475, Mideas, Aldh6a1, Lin52, Foxn3, Gm10433, Gm48296, Serpina1d, Cyp46a1, Akr1c14, Hfe, Slc17a2, Eef1e1, Nol7, Gm37872,
Nfil3, Ctsl, Ptdss1, Mterf3, Erap1, Srek1, Acox2, Chchd1, ENSMUSG00000097577, Polr3a, Ppif, Sfmbt1, Nt5dc2, Atg14, Gm49076, Neil2, Cpq, C030006K11Rik, Txn2, Sun2, Plxnb2, Dennd6b, Slc38a2, Csrnp2, Zfp263,
Naa60, Gm20695, Crkl, Thap7, Gm49785, Gm26569, Atp13a3, ENSMUSG00000087605, Gm49736, Tnk2, ENSMUSG00000086324, Gbe1, Usp16, Urb1, Mir802, Zbtb21, Ift140, Cramp1, Ube2i, Stub1, Gm49773, Hmga1, Gm49774, Gm49999, Sik1,
Zfp871, ENSMUSG00000091968, Kifc1, 2310061I04Rik, Gm16279, Tomm6, Tomm6os, Tfeb, Plcl2, Yju2, Gm16712, Trip10, Lpin2, Ttc7, 4833418N02Rik, Zeb1, ENSMUSG00000063087, Thoc1, Cdh2, Mocos, Diaph1, Dtwd2, Gm16283, Slc12a2, Atp8b1,
Ptgr3, Chka, ENSMUSG00000082848, Ctsf, Arl2, Eef1g, Nmrk1, 1110059E24Rik, Abhd17b, Sgms1, Sgms1os1, Slc16a12, Btaf1, Lcor, Ldb1, Mllt10, Dnajc1, Otud1, Ttll11, Nr4a2, Metap1d, Ola1, Zdhhc5, Ptpmt1, Arfgap2,
A930018P22Rik, Zfp106, Shf, Nop56, Tgm2, Snhg17, Oser1, ENSMUSG00000099632, Gm29135, Larp1b, 1700007F19Rik, ENSMUSG00000104586, Tiparp, Pmf1, Il6ra, Gm42809, Mir8099-1, Prpf3, Gm26594, Fabp2, Ccdc107, Rmrp, Anp32b, Klf4, E130308A19Rik,
Atp6v1g1, Focad, Fggy, Usp1, Txndc12, Mast2, Thrap3, Ago3, Snora16a, Snhg12, ENSMUSG00000105911, Stmn1, ENSMUSG00000092812, Efhd2, Gm29367, Ubiad1, Nol9, Tas1r1, Rer1, Morn1, Ski, Gabrd, Noc2l, Krit1, Ankib1,
ENSMUSG00000114430, Fam185a, Ccdc146, Tmub1, ENSMUSG00000105858, Prkag2, Cad, Tnip2, Rest, Enoph1, Pitpnb, ENSMUSG00000099219, Gm27680, 2900026A02Rik, Sppl3, Tmem116, Erp29, Hip1r, Gm37415, Chchd2l2, Serpine1, Gpc2, Stag3, Gm43720, Eif3b,
Brat1, Foxk1, Tecpr1, Gm43267, Cdk8, Vps50, Ing3, Zfp783, Smyd5, ENSMUSG00000089781, ENSMUSG00000045095, ENSMUSG00000098674, Irak2, Washc2, 9530062K07Rik, Cecr2, Atf7ip, Gm44140, Epn1, Apoc4, Apoc2l, Gm50480, Fbl, ENSMUSG00000109015, 1700020L13Rik,
Wdr62, Mir3569, Usf2, Pepd, ENSMUSG00000093153, Nudt19, ENSMUSG00000097509, Adamts17, Sema4b, Cib1, Gdpgp1, Tmem126a, Gm44907, Gm15635, Fchsd2, Rrp8, Ilk, Akip1, Gde1, Polr3e, Il4ra, Sbk1, 1700008J07Rik, Armc5, Zfp696,
Fam53b, Cul4a, Pcid2, Plpbp, ENSMUSG00000091154, Eif4ebp1, Cyp4v3, Sap30, Clcn3, ENSMUSG00000045746, Pgpep1, Pik3r2, ENSMUSG00000100691, Nr3c2, Samd1, Mri1, ENSMUSG00000003812, Rnaseh2a, Gm6658, Crnde, Slc38a7, Pdpr, Gcsh, Hsd17b2, 6430548M08Rik,
Gse1, Gm45893, Ankrd11, Abcb10, Tarbp1, Tmem123, Birc2, Taf1d, Raver1, ENSMUSG00000086016, ENSMUSG00000111497, Rpusd4, Sir2l1, Sc5d, D630033O11Rik, Hyou1, ENSMUSG00000111088, Dlat, Sik2, Lingo1, Zfp609, Myo5a, Elovl5, 9430037G07Rik, Msl2,
Mapkapk3, Xylb, BC065397, Myo1b, Gm31812, Fam117b, Nbeal1, Xrcc5, Macir, Kdsr, Tmem37, Plekha6, Uchl5, Ro60, Gm29170, Serpinc1, Suco, Fmo1, Sft2d2, Hsd17b7, 3110045C21Rik, ENSMUSG00000053925, Adss2, Gm37542, Smyd2,
Angel2, Lpgat1, Hhat, Epm2a, Aig1, Map3k5, Hdac2, Rpf2, Lims1, Ppa1, Nrbf2, Egr2, ENSMUSG00000111941, Specc1l, Cabin1, Slc19a1, Cbarp, Fam174c, Adat3, Scamp4, Gadd45b, Thop1, Eef2, Aldh1l2, Washc4,
Rab3ip, ENSMUSG00000112627, Cpm, Gm48435, Mirlet7i, ENSMUSG00000112237, Gls2, Tns3, Rel, Stk10, Zfp62, Uqcrq, Rad50, Slc22a4, Hint1, Cenpv, Ubb, ENSMUSG00000087120, Asgr2, Camkk1, 4732414G09Rik, Dph1, Dbil5, Gemin4, Rab34,
Lgals9, Synrg, ENSMUSG00000099291, ENSMUSG00000104856, Srsf1, Gm11508, Phb1, Kpnb1, Naglu, Vat1, Ccdc43, Kansl1, Nol11, Nat9, Slc38a12, Galk1, Ccdc40, Tbc1d16, ENSMUSG00000086929, Fasn, Ogfod3, Hexd, Dnajc27, Wdcp, Bzw2,
Ankmy2, Immp2l, Dtd2, Egln3, Fkbp3, Tomm20l, Pcnx4, Mthfd1, Gm47525, Gphn, Gm48226, Erh, Slc39a9, Psen1, Zc2hc1c, Ttll5, Erg28, Calm1, Serpina1b, Wars1, Wdr25, Eif5, Trmt61a, Zbtb42, B3galnt2,
Trim27, H2ac15, H2bc15, ENSMUSG00000105580, H2bc12, H2ac12, ENSMUSG00000104608, Slc17a3, Tmem170b, ENSMUSG00000100071, Dtnbp1, Iars1, Spin1, Cks2, Gpr150, Arrdc3, Homer1, Tnpo1, Slc38a9, Nnt, ENSMUSG00000116207, Tmem267, 3110070M22Rik, Kcnk5, Arhgef3,
Ncoa4, Txndc16, Gpr137c, Wdfy2, Mir8098, Dock5, Slc39a14, Lmo7, Lifr, Prlr, Rai14, Amacr, Ebag9, Mtss1, Cyrib, Asap1, St3gal1, Zfat, Them6, Eef1d, Tigd5, Zfp623, Card10, Gm16576, Tnrc6b,
Gm49512, Xrcc6, Desi1, Soat2, Nmral1, Bfar, Pphln1-ps1, Mpv17l, Ccdc116, Ydjc, Yeats2, Polr2h, Kng2, Gm19522, Dop1b, Brwd1, ENSMUSG00000117289, Serac1, Gtf2h5, Capn15, 1700022N22Rik, ENSMUSG00000117050, Akap8l, ENSMUSG00000092512, AA388235,
C4b, Hsp90ab1, Abcc10, Gm20517, Bysl, Med20, Sgo1, Ticam1, Safb2, Safb, Ndufa11, Vmac, Nrtn, Gtf2f1, ENSMUSG00000109739, Spdyaos, Prkd3, Zfp438, Rab18, Gprasp3, Ttc39c, Gm50063, Ss18, Dsc2, Wdr36,
Nrep, Gm10549, Slc23a1, Prelid3a, Ap5b1, Uqcc3, A930007I19Rik, Noc3l, Got1, Mrpl43, Twnk, Elovl3, Nfkb2, 4833438C02Rik, Taf5, Hacd1, Arl5b, Nsun6, Zmynd19, Qsox2, Inpp5e, Set, Bbln, Eeig1, Strbp,
Tlk1, Hat1, Map3k20, Hnrnpa3, Gm24574, E030042O20Rik, ENSMUSG00000091037, Depdc7, Gchfr, Bcl2l11, Polr1b, Snord110, Tasp1, Kif16b, Dstn, Foxa2, Cbfa2t2, 1700003F12Rik, Src, Top1, Slpi, ENSMUSG00000087382, Stx16, Dnajc5, Naaladl2,
Smad9, Gpatch4, Efna1, Trim45, ENSMUSG00000104902, ENSMUSG00000057359, Mir760, ENSMUSG00000105057, Snora24, ENSMUSG00000104960, Fam241a, Cyp2u1, ENSMUSG00000097761, Ndufaf6, Ankrd6, Nr4a3, Epb41l4b, Dnajc25, ENSMUSG00000092345, Alad, Klhl9, Gm26566, Ak4, Mfsd2a, ENSMUSG00000086443,
Cep85, E2f2, Usp48, Prdm2, Dhrs3, Zfp933, Agtrap, Exosc10, Spsb1, Acap3, Pusl1, Sdf4, B3galt6, Gm16008, Akap9, Rundc3b, Agap3, ENSMUSG00000104190, 2900005J15Rik, Rbks, Babam2, Fosl2, Fam193a, Bod1l, Rbpj,
Gm43323, Atp10d, Snora26, Dancr, Gm43416, Srd5a3, 2010109A12Rik, Ccni, Lin54, ENSMUSG00000088742, Zfp644, Gm28039, Golga3, ENSMUSG00000086247, Ung, Triap1, Gatc, Pptc7, Arpc3, P2rx4, Tmem120b, Ccdc92, Zfp664, Tmem120a, Hspb1,
Plod3, Znhit1, Vgf, Lfng, Gm43703, Ahcyl2, Tmem209, Ssmem1, Lncpint, Gm37728, Fmc1, Ccdc126, Kbtbd2, ENSMUSG00000108080, Nt5c3, Vmn1r4, Pyurf, Tigd2, Pole4, Timcc, Isy1, Rab7, Zxdc, Bhlhe40, 0610040F04Rik,
Slc6a13, Gapdh, 5330439B14Rik, Fiz1, Fosb, Zfp428, Rps19, Hnrnpl, Gm44702, Nfkbid, Hpn, Pdcd2l, Uri1, Zfp141, Fcgrt, Rpl13a, Spty2d1, Gm32031, Gm27252, Aen, Sec11a, Homer2, Clns1a, Rsf1os2, Coa4,
Arfip2, ENSMUSG00000089847, Gm45799, Sbf2, Aqp8, Cln3, Uros, Bccip, Gm45299, Adprhl1, Atp7b, Alg11, Rwdd4a, Trappc11, Naf1, Ell, Ifi30, ENSMUSG00000110575, Mast3, Mir7240, Unc13a, Smad1, Tecr, Pkn1, Get3,
Dnaja2, Gm15889, Psmb10, Slc12a4, Cyb5b, Dhodh, Vac14, Aars1, ENSMUSG00000084808, A330074K22Rik, 1700016A09Rik, Aprt, Sult5a1, 2310022B05Rik, Egln1, Kbtbd3, Aasdhppt, Mir7085, Zpr1, Acat1, Hmg20a, Peak1, ENSMUSG00000074256, Cgnl1, Nedd4,
Dop1a, Tex264, Gpx1, Gm37401, Cdc25a, Ptpn23, Nbeal2, Cmtm7, Jpx, ENSMUSG00000099189, Pgk1, Gm28095, Tmem70, Lmbrd1, Cnnm3, ENSMUSG00000041878, Tgfbrap1, Tpp2, Gm17767, Bzw1, Tmbim1, Cnot9, Usp37, Zfand2b, Ift54,
Mterf4, Gm28535, Ddx18, Elk4, Tor1aip1, Slc19a2, Smyd3, Wdr26, Lbr, ENSMUSG00000102234, Ppp2r5a, Utp25, Cnksr3, Utrn, Rps12, Rwdd1, Tspyl1, ENSMUSG00000111055, Rev3l, Traf3ip2os1, Ddo, Sec63, Bend3, Ddit4, Ctnna3,
Ipmk, Upb1, Gm35721, Elane, Apba3, Mrpl54, BC025920, Fbxo7, ENSMUSG00000097692, 1810014B01Rik, Ube2n, ENSMUSG00000111923, E2f7, Osbpl8, Thap2, Lrig3, Atp23, Tsfm, Ptges3, Coq10a, Kremen1, Hus1, Gm11992, Sun3, Gm12050,
Hspa4, Rnf187, ENSMUSG00000083212, Tmem107, Rpa1, Smyd4, Traf4, Bltp2, Lyrm9, Crlf3, Hnf1b, Rnft1, Atp5mc1, Arhgap23, Nr1d1, Plekhh3, Ddx5, Cep95, Amz2, Slc16a6, Ttyh2, Jmjd6, Mettl23, Mfsd11, Tmc6,
Engase, 0610009L18Rik, Actg1, ENSMUSG00000084983, Mafg, Dnmt3aos, Ldah, ENSMUSG00000112694, Rock2, Stxbp6, Gm527, Arf6, ENSMUSG00000052673, Sos2, Pygl, Glrx5, ENSMUSG00000113722, Atg2b, Gskip, Ppp2r5c, Hsp90aa1, Rcor1, Zfyve21, Adss1, ENSMUSG00000103898,
Asb13, Net1, Pitrm1, Larp4b, Dip2c, Lyst, Slc22a23, Gcnt2, Smim13, Ninj1, Cenpp, Nol8, Rnf44, Gm48441, Ercc6l2, Zfp729b, Tert, Rasa1, Gm48860, Nid2, Lrmda, ENSMUSG00000114349, Eaf1, Mettl6, Prxl2a,
Ero1a, Zfp219, Gm49086, Rabggta, Xpo4, Cog3, Vwa8, Tmtc4, Ttc33, ENSMUSG00000087532, Rictor, Ranbp3l, Ank, Dap, Pabpc1, Ywhaz, Zfp706, Gm26766, Washc5, Nsmce2, Trib1, Chrac1, Ptp4a3, Top1mt, Plec,
Hgh1, Ddx17, Cbx7, Srebf2, Nr4a1, Atp5mc2, Mir688, Tfap4, Mettl22, St6gal1, BC106179, Senp5, Fyttd1, Kpna1, Ndufb4, Pla1a, Adprh, ENSMUSG00000097576, 4932412D23Rik, Nxpe3, Crybg3, Btg3, Rcan1, Chaf1b, Cldn14,
Scaf8, Gm21926, Ezr, Plg, Acat2, Tbc1d24, Igfals, Wfikkn1, Ergic1, Bnip1, Rpl10a, Gm49889, BC004004, Zbtb12, Ddx39b, Mrps18b, Ppp1r10, Dnph1, ENSMUSG00000084572, Ccnd3, Kif6, Mpnd, Vapa, Ralbp1, ENSMUSG00000117335,
Qpct, Galm, Eml4, Thada, ENSMUSG00000103138, Epc1, Ccny, Fhod3, ENSMUSG00000054745, Hdac3, Rell2, Rnf14, Dctn4, Adrb2, Gm9949, Sec11c, Rnmt, Mims1, Smad4, Me2, Zbtb7c, Ark2c, Timm21, Fbxo15, Cpt1a,
Lrp5, Rad9a, Gm30082, Sac3d1, Vegfb, Rcor2, Slc3a2, Taf6l, Snora57, 1810009A15Rik, Mir5136, Gm49416, Tmem109, Prpf19, Mrpl16, Ostf1, Zfand5, Gm50136, Ak3, Ric1, Brd10, Exoc6, Aldh18a1, Gm27042, Frat1,
Rrp12, Cnnm1, Gm47936, Armh3, 4930505N22Rik, Sh3pxd2a, 4930449E18Rik, Cacul1, ENSMUSG00000092655, Paxx, Rabl6, 0610009E02Rik, Endog, Ntmt1, Ciz1, Rif1, Gpr155, ENSMUSG00000087176, Ptprj, Gm10800, Bbox1, Bmf, Spata5l1, Ttl, ENSMUSG00000087151,
Trpc4ap, Dhx35, Fitm2, ENSMUSG00000053353, Ube2c, ENSMUSG00000086453, Ctsa, Neurl2, Snai1, Ptpn1, Mrgbp, Tpd52l2, E2f5, Gm43672, Nceh1, Platr4, 4930577N17Rik, Golim4, Tmem144, Ash1l, Dap3, H2ac18, Gm20634, ENSMUSG00000105610, Acp6,
Csde1, Rhoc, Amigo1, Ap1ar, Gm43653, Cfi, H2az1, ENSMUSG00000105676, Adh1, Sh3glb1, Znhit6, Asph, ENSMUSG00000092724, Trp53inp1, Pdp1, 1700123M08Rik, Tmem64, Nbn, Ripk2, Parail, Aco1, Rusc2, Zbtb5, 1700055D18Rik, Tdrd7,
Abca1, Tmem268, Ccdc171, Nfia, Dhcr24, Dynlt4, Btbd19, Rlf, Pou3f1, ENSMUSG00000098760, Epb41, Slc25a34, Tmem201, Dnajc11, Plekhg5, Rpl22, Prxl2b, Rnf32, Tyms, Gm10463, Pisd, Ywhah, Fgfr3, ENSMUSG00000106896, Slc75a1,
D5Ertd579e, Rfc1, Commd8, Scfd2, Tgfbr3, Btbd8, Fgfrl1, Gtpbp6, ENSMUSG00000106191, Lhfpl7, Acacb, Gm10390, Trafd1, Gm42020, Anapc7, Gm42651, Kmt5a, Gm42838, Bri3bp, Asl, Crcp, Eif4h, Orai2, Sun1, Actb,
Pomp, Tmem106b, Foxp2, Cadps2, Pot1a, Impdh1, Kdm7a, Gm49041, Zfp777, Hibadh, Fkbp9, Gprin3, Gng12, ENSMUSG00000053442, Krcc1, Mir8112, Usp39, Tmem150a, Mat2a, Particl, Mrpl19, Anxa4, Rab43, Txnrd3, Xpc,
Lsm3, Gm45217, Lrig1, Erc1, Cracr2a, Lockd, Dera, Gm43909, Med21, Trim28, Zc3h4, Fbxo46, Blvrb, Akt2, Kctd15, Ccne1, Ptov1, ENSMUSG00000076036, Ftl1, Fgf21, Sphk2, Rpl18, Idh2, Gm18943, Lipt2,
Lrrc51, Anks4b, Zfp553, Bcl7c, Mir762, Tial1, Gm32816, Lhpp, 9430038I01Rik, Mtg1, Rasa3, Mcph1, Kat6a, Adam9, Tm2d2, Rab11fip1, Got1l1, Tti2, ENSMUSG00000109773, Mtmr7, Galnt7, ENSMUSG00000110289, Msmo1, Gatad2a, Il15,
Prdx2, Thsd8, Ces2a, Pdf, Map1lc3b, Rnf166, Ctu2, 2810013P06Rik, Fsaf1, Gnpat, Nrp1, Mir1903, Icam1, Herpud2, Gm29642, Septin7, Fdxacb1, Cfap68, Npat, Atm, Nrg4, Etfa, Rpp25, Clk3, Neo1,
Parp6, ENSMUSG00000111147, Map2k5, Smad6, Dennd4a, Spg21, Ppib, Gm47430, Ibtk, ENSMUSG00000103715, Snx14, Snhg5, Uba5, Acad11, Dnajc13, Acy1, Prkar2a, Gm36251, Scn5a, Trak1, Higd1a, ENSMUSG00000111079, Utp14a, Aifm1, Ercc6l,
Atp7a, Hmgn5, Pcmtd1, Ncoa2, Xkr9, ENSMUSG00000102766, Phf3, Uxs1, Tex30, Fn1, Apol7d, Arpc2, Ttll4, Farsb, Gigyf2, Hjurp, Ube2f, Rnpepl1, 5033417F24Rik, Capn10, Ing5, Ccnt2, 2900009J06Rik, Ubxn4, Nuak2,
Tmem9, Dhx9, Rgs16, A830008E24Rik, Abl2, 4930523C07Rik, ENSMUSG00000104111, Ildr2, Aldh9a1, Gm10522, Alyref2, ENSMUSG00000091993, ENSMUSG00000094668, Dusp23, Traf5, Gm26879, Rcor3, A130010J15Rik, Gm38118, ENSMUSG00000099208, Ltv1, Abracl, Tnfaip3, Bclaf1, ENSMUSG00000069713,
Arg1, ENSMUSG00000112758, Tpd52l1, Gtf3c6, ENSMUSG00000065870, Snord3a, P4ha1, Ddx21, Gm47257, Pbld1, Cabcoco1, Gnaz, Lrrc3, Agpat3, Gm47992, Rnf126, Gpx4, Dohh, Tdg, Txnrd1, Slc41a2, Utp20, Lta4h, Fgd6, Vezt,
Gm49628, Eea1, Slc35e3, Rassf3, Kics2, Shmt2, Gm48815, Stat6, Gm52965, Esyt1, Gm29585, Bloc1s1, Lif, Ap1b1, Ewsr1, Rhbdd3, Igfbp1, Peli1, Rhbdf1, Ubtd2, Thg1l, Tnip1, G3bp1, Galnt10, Cnot8

Transcription factor: Arntl (basic helix-loop-helix ARNT like 1)
